Organism: Homo sapiens
Source: Enrichr library Orphanet Augmented 2021
Set type: genes associated with a disease
Resource: http://www.orphadata.org/

Genes (101):
CD2, CYTIP, CD247, GRAP, EPSTI1, RIPK3, TSPAN32, GIMAP6, TNFSF8, DOK2, NCF1B, PARVG, CCL4, PLEK, PIK3R5, CD52, SIT1, C11orf21, CD3E, GIMAP8, GZMH, GZMM, HVCN1, PIK3R6, FGR,
PTPRCAP, CD74, TYROBP, TRAC, PDCD1, TIPE2, DPEP2, NAALADL1, XCL2, CALHM6, RASAL3, GIMAP7, RAB4B, CXCR3, LSP1, ARID5A, S1PR4, RASGRP2, LCK, ABI3, TBC1D10C, GIMAP4, HCST, CD37, IL10RA,
SELPLG, SLA, AIF1, GMFG, CD48, LY86, ZAP70, ADA2, TAGAP, CD8B, TBX21, ARHGAP9, CD244, POMC, TNFRSF4, SH2D3C, SELL, SNX20, SLAMF1, CD79B, C1orf162, TRBC1, NKG7, P2RY10, GYPC,
TNFRSF1B, CEACAM21, HCLS1, CD300A, CD7, LIMD2, CCR7, BIN2, SASH3, CD53, GNLY, LCP2, LTB, GPSM3, KCNA3, GIMAP5, THEMIS2, PSTPIP1, JAML, GIMAP1, TRBC2, NCF1C, GZMB, FERMT3, PRF1,
NCR3

Gene list: Obesity due to pro-opiomelanocortin deficiency ORPHA:71526
